Organism: Homo sapiens
Source: ChEA3 tissue library, cervix
Content: genes co-expressed with the factor in samples of this tissue

Co-expressed genes (300):
FAM174C, ATP6V0C, TLX3, RTN4R, CBX8, RP11-80H5.5, HEY2, OTX1, BARX1, MRPL4, DDX54, ZNF777, RTN4RL2, CPLX1, EFNA2, ZNF628, SOX18, ARHGDIA, MLF2, NICOL1, MIF, CTU1, AC112497.1, RNF126, SAP25,
FSCN1, NHLH1, PEX14, MRPS34, CCDC124, TEAD4, SLC25A22, CBFA2T3, CBX4, GADD45GIP1, NR1H2, MAP1S, EMC6, SDF2L1, RAB5C, ISL2, AKT1S1, PVRIG2P, DRD4, MNX1, RPRM, C6orf136, SNCG, ADM5, AC006011.4,
SPATC1L, CTXN1, MMP15, GET3, UBQLN4P1, NR2F6, PEMT, DLX3, GALR2, KLF18, AC129492.1, TESK1, ALKBH7, RTN4RL1, CDC34, CCDC166, GRINA, ATN1, B4GALT3, CCDC137, RTL8A, PLPPR2, CHCHD6, ADAMTSL5, ZC3H18,
ERF, CCNO, POLR2L, WBP2, MPV17L2, DOHH, RPL36, RPS15, SLC25A6, GJD3, CCNP, SPACDR, AMH, SNAPC2, POMGNT2, PHF23, DDA1, CDR2L, KRTAP5-1, ORAI1, CLTB, ZNF579, TMEM151B, FOXO6, RP11-342M3.2,
U2AF2, MCAT, TFPT, METTL26, CAMSAP3, ALG3, CHERP, LRRC26, PPAN, LLNLR-304A6.2, CCDC116, POLRMTP1, EXOSC4, POLDIP3, P2RY11, FAM222A, C19orf53, LRFN1, RP11-540D14.8, IRX3, TSR3, MRPL41, GSK3A, TMUB1, LTBR,
KCNK7, SIX2, AL034550.1, IMPDH1, LYPD3, SCYL1, CLPTM1, AC005077.14, MRPS12, ZIC2, RRP9, KLHL38, NME4, AC003006.7, CCDC107, ETV2, MBD6, NDUFB10, FAM222B, SLC39A3, NOC4L, B4GALT2, FOXA1, CYB5R3, PLK1,
NKX2-8, MAP2K7, GFY, UBE2M, ATG4D, ARL8A, HSPBP1, CPTP, NKX2-1, SOX12, MRPL23, NACC1, GRIN2D, RAB11B, MRPL54, PRR7, ATP5MF-PTCD1, CACTIN, CARM1, MSLNL, LAGE3, USP2, PFN1, MT-ND1, MEF2B,
CLPP, RP1-169K13.3, PAK4, SGTA, ELOF1, HOXC13, MRPL12, RHBDL1, KLF16, ABCD1, ZNF653, SF3A2, PTBP1, PIK3R2, CXXC1, MON1A, BORCS6, RTL8C, ZNRF2P1, PFDN6, SCAF1, FIZ1, NRGN, USF2, RP5-862P8.3,
PELP1, RNF44, RANBP3, ENTREP3, CTAG2, ASS1P12, CCDC102A, IDH3G, IRF2BP1, BGLAP, WBP1LP2, PRRX2, SETD1A, GDPD3, SF3B4, TMEM160, MYL11, SLC25A39, RHOV, CRTC2, ADAT3, MRPL34, ARL4D, FBXL16, ABCC11,
YJU2, SRM, INO80B, TRIP6, RRP1, FKBP8, DUSP9, PES1, MRPL38, CDKN2A, S1PR5, RBM42, PWWP2B, FZD9, RAB40C, SF3A1, LMAN2, RP11-77K12.1, FAM171A2, BCL9, SDHAF1, LSM7, GPX4, ZGLP1, AMHR2,
FBRSL1, DHRSX, REXO1, BTN1A1, TUFM, TESC, ZYX, IQSEC2, WBP11, RAB35, TMEM92, UBTF, PDXP, TICAM1, XAB2, PIERCE1, RRAS, PCGF2, RNASEK, COPE, BICRA, RNF220, CSAG4, LY6E, THAP4,
RAVER1, CBX2, ATP5F1D, GJC2, PHLDA2, CACNG3, DUSP8, MED25, STRN4, CCER2, BYSL, CAMK2N2, TUSC2, DCXR, RP11-831H9.11, FCHO1, SART1, PYCR1, PRCC, CTB-54O9.9, HPD, SRRT, PDE6G, RP1-179P9.3, MEIOSIN

Transcription factor: ZNF296 (zinc finger protein 296)
